microRNA set: GJA1
Species: Homo sapiens
Database: miEAA, miRTarBase mature

microRNAs (21):
hsa-miR-381-3p, hsa-miR-20a-5p, hsa-miR-222-3p, hsa-miR-4266, hsa-miR-651-5p, hsa-miR-130a-3p, hsa-miR-648, hsa-miR-23a-5p, hsa-miR-1298-5p, hsa-miR-23a-3p, hsa-miR-218-5p, hsa-miR-221-3p, hsa-miR-23b-3p, hsa-miR-6888-5p, hsa-miR-342-3p, hsa-miR-186-5p, hsa-miR-636, hsa-miR-206, hsa-miR-595, hsa-miR-200a-3p, hsa-miR-1-3p
